Set: PMC7481593 F1
Species: Homo sapiens
Database: Enrichr library PFOCR Pathways 2023
Study: PMC7481593
Set type: genes read from a pathway figure of a published paper
Resource: https://pfocr.wikipathways.org/

Genes (12):
- ACSL4 (acyl-CoA synthetase long chain family member 4)
- ADA (adenosine deaminase)
- GPX4 (glutathione peroxidase 4)
- GSS (glutathione synthetase)
- HAMP (hepcidin antimicrobial peptide)
- HMGCR (3-hydroxy-3-methylglutaryl-CoA reductase)
- IREB2 (iron responsive element binding protein 2)
- LPCAT3 (lysophosphatidylcholine acyltransferase 3)
- SLC3A2 (solute carrier family 3 member 2)
- STEAP3 (STEAP3 metalloreductase)
- TF (transferrin)
- TRF
